ZNF317 (zinc finger protein 317)
Homo sapiens, ChEA3 tissue library, skin

Content: genes co-expressed with the factor in samples of this tissue

Co-expressed genes (300):
PARS2, AC004920.2, RP11-815I9.5, KANSL2, PATE3, MTCO1P27, HMGB1P19, SEC23B, MDH2, CYP4A22, AP1M2, SAP30BP, HIGD1AP1, PISD, HYAL3, RP11-640N20.1, SNRPGP9, ERAL1, RHEBL1, CAMP, CDK5RAP1, RAET1G, STX3, OR7E91P, RAE1,
NOC3L, NOP2, NPRL2, FKBPL, HHIPL2, ABCF3, VGLL1, OTULIN, XXBAC-BPG181B23.6, TDRKH, THAP3, SAA4, CAMSAP1, GRPEL1, RP11-544M22.13, GAST, UTP14A, RP11-296A16.1, KRT18P31, SAA2-SAA4, ATP6V1G2-DDX39B, AC096579.13, RP3-520B18.1, ZNF286B, DASS-161H22.6,
PPCDC, COPZ1, EIF6, DQX1, TWNK, TAS2R13, SALL1, GOT1, AC011290.5, GLS2, ECE2, BCAP31, SUGCT, RP11-332O19.2, AC005776.1, USP18, GJB5, HSF2BP, BTG4, GOLT1A, AUP1, SLAMF9, EMG1, CH507-42P11.2, TM9SF4,
ATP6V0D1, ABCF2, PSMC4, CIAPIN1, CDA, OAS1, MRGPRX3, COX4I1P1, DUSP13B, PGAP2, COMMD9, APEX2, ZFP57, RPL12P20, SLC25A38, PI4K2A, SIRPB2, ASB13, SLC2A9, CNDP2, AAGAB, RABGGTA, FARSA, ISG20, CPA5,
NR2C2AP, SYCE3, UBE2L6, NSFL1C, OR7E62P, MRPL24, SENP2, AIMP2, C6orf52, IFI27, NELFCD, AL590763.16, CYP2J2, UTP20, MYBPHL, TTLL4, RP11-26H16.4, TMEM265, POLR1C, ZP4, DPF2, DHRS1, PRDX2, APOBEC3H, MRPS18A,
RP4-539M6.19, NUP93, ARFGAP2, ALAS1, MIF4GD, OR4D2, ELL3, RPP25L, SAA2, S100A11, RP11-158L12.2, IFITM1, PDZK1IP1, SPATA32, ROMO1, RP11-462H3.2, TRIM21, TAS2R60, BIK, MCRS1, DAXX, UFD1, SMIM22, ANXA8, MAGOH2P,
CH17-39B16.1, CEP85, RP11-290L1.4, NOP16, DDX24, HMCES, VAMP8, LAS1L, ULBP2, EDC3, NEURL1, HDAC1, PRR13, TVP23C-CDRT4, INTS9, TSTD1, MUL1, GALNT14, SMYD5, TTLL13, AC011295.1, FNTB, PRR15L, CALR3, ELOB,
TPI1, RNF121, GET3, WHR1, CTAGE8, NDUFB9, KPNA7, SNRPD3, RAB19, RP5-935K16.2, CCDC51, RPS26, RNF167, TRAFD1, RP11-402G3.3, SYTL3, OR13F1, BAK1, NOP9, CLPB, RP11-411B6.6, BST2, NMT1, STK35, RP11-697E2.6,
LSP1P2, SRIP2, RP11-81A22.5, CH17-262O2.2, DRG2, FXYD4, RP11-450H5.3, L3MBTL2, RPS19, SPMIP9, CCR3, ACO2, RBM4, PSENEN, SLC25A19, SLC22A14, RNF4, ARIH2, INO80, ZNF174, PSME1, CTC-250P20.1, ENTPD6, UBFD1, RP11-460E7.9,
NDUFA5P11, DDX23, HDAC3, CCT7, MRPL2, KRTCAP3, RAET1L, ASB1, PSMD13, RNF114, HMGCL, ATG13, SNU13, UQCC2, CDIP1, AF013593.1, TMEM253, RP1-290F12.3, AL031664.1, NAGK, RP11-834C11.7, UCN, SPRR2C, OR10P1, APEH,
TRAPPC2P7, LYLDT1, SLC20A1, AHCY, SMG8, OASL, ELOVL1, RP11-208G20.2, UPK2, CTC-534B23.1, TMEM125, CLTRN, GJA8, TRIML2, OR52K3P, VPS25, COPG1, RP11-1060J15.3, RNF25, PACC1, ATP6V1F, GLRXP1, PPARA, OR10H3, LRRC74BNL,
TRAIP, MT-CO2, EIF3K, NOP10, TRAF4, THOC6, SLC35A4, GLB1, SARS1, B3GNT3, GCDH, DDOST, ENO1, LIG3, DCAF7, TMEM258, PEX14, MOS, ZSWIM3, ISG20L2, TRBJ2-3, NLRP13, ZNFX1, OR7E10P, DDB1
